# areg

Organism: Homo sapiens
Source: Harmonizome dataset GeneRIF Biological Term Annotations
Set type: biological term
Association: gene-biological term associations from literature-supported statements describing functions of genes
Measurement: association by literature curation

amphiregulin. The protein encoded by this gene is a member of the epidermal growth factor family. It is an autocrine growth factor as well as a mitogen for astrocytes, Schwann cells and fibroblasts. It is related to epidermal growth factor (EGF) and transforming growth factor alpha (TGF-alpha). The protein interacts with the EGF/TGF-alpha receptor to promote the growth of normal epithelial cells, and it inhibits the growth of certain aggressive carcinoma cell lines. It also functions in mammary gland, oocyte and bone tissue development. This gene is associated with a psoriasis-like skin phenotype, and is also associated with other pathological disorders, including various types of cancers and inflammatory conditions. [provided by RefSeq, Apr 2014] (NCBI Entrez Gene Database, 374)

Genes (15):
AGR2, AREG, ARNT, BRCA1, BTC, EGFR, EREG, GDF15, HBEGF, NFE2L2, PTHLH, RASSF1, TNF, WWTR1, YAP1
